# GroEL-like equatorial domain

Organism: Homo sapiens
Source: Harmonizome dataset InterPro Predicted Protein Domain Annotations
Set type: protein domain
Association: protein-protein domain associations by sequence similarity to domain signatures
Measurement: association by computational motif search

Genes (14):
BBS10, BBS12, CCT2, CCT3, CCT4, CCT5, CCT6A, CCT6B, CCT7, CCT8, CCT8L2, HSPD1, MKKS, TCP1

Link: https://www.ebi.ac.uk/interpro/entry/IPR027413
